Organism: Mus musculus
Source: miEAA, miRTarBase mature

microRNAs (4):
- mmu-miR-5101
- mmu-miR-669b-5p
- mmu-miR-686
- mmu-miR-692

microRNA set: Arhgef2
